# Childhood Myelodysplastic Syndrome

Organism: Homo sapiens
Source: DisGeNET, all sources
Class: Neoplastic Process

Score 0.1 to 0.3 (10):
- RUNX1 (RUNX family transcription factor 1)
- CD34 (CD34 molecule)
- EPO (erythropoietin)
- FLT3 (fms related receptor tyrosine kinase 3)
- GATA2 (GATA binding protein 2)
- NPM1 (nucleophosmin 1)
- NUP98 (nucleoporin 98 and 96 precursor)
- TP53 (tumor protein p53)
- SF3B1 (splicing factor 3b subunit 1)
- TET2 (tet methylcytosine dioxygenase 2)

Score below 0.1, mostly text-mined (325):
ETV6, CDKN2B, MECOM, EZH2, FANCB, JAK2, MLF1, KMT2A, NRAS, ABL1, CEBPA, CCR7, CSF3, CSF3R, ASXL1, HOXD13, RPS14, SRSF2, TNF, DNMT3A, GATA1, GFI1, GSTT1, IDH1, IDH2,
WT1, ATRX, BCR, CDKN2A, CSF1R, FHIT, HLA-DRB1, HOXA9, IL3, KRAS, SCT, SPARC, U2AF1, DICER1, BCOR, DERL1, MIR143, ABAT, BCL2, BMI1, CD6, CD38, CD59, CDKN1C, CSF2,
CD55, DDIT3, NQO1, DNMT1, GOT1, GSTM1, HFE, HRAS, HTC2, IL3RA, IRF1, ITGA2B, KIT, MEFV, KITLG, MPL, MPO, ABCB1, PIK3CA, PIK3CB, PIK3CD, PIK3CG, PURA, RPS19, SCN4A,
STAT3, ZRSR2, SOCS1, CFLAR, AURKB, BCL2L10, SLU7, ARHGAP26, TBC1D9, SETBP1, IGHV1-12, CRBN, DDX41, POGLUT1, NLRP3, RBM45, CLEC12A, MIR125B1, MIR145, MIR222, H3P10, PARP1, ALK, ANGPT2, APAF1,
FASLG, AR, CCND1, VPS51, CALCA, CALR, CASP5, RUNX1T1, CD14, CD36, CD44, CDH1, CHGB, CREBBP, CRK, MAPK14, CSNK1A1, CTAG1B, CTNNA1, CTNNB1, CYP3A4, DAB2, DAPK1, DDX10, DLX4,
ATN1, EBF1, EGR1, EIF4E, SLC29A1, ERCC2, ERCC6, ETS1, EVPL, FANCD2, FECH, FHL2, FLT1, FOS, GEM, GH1, GLI1, GP9, GPX3, HBA1, HBA2, HIF1A, HLA-A, HLA-DPB1, HMGB1,
AGFG2, HSPA9, ID4, IL2, IL2RA, CXCL8, IL10, IRAK1, ISG20, ITGB3, KIR3DL1, STMN1, LIG4, LYL1, MXD1, MDM2, MEIS1, MMP2, MMP9, MNDA, MVD, MYB, MYD88, NCAM1, NF1,
NME4, NOP2, OPRK1, PAFAH1B1, PAK1, PCM1, PCNA, PDE4A, PPARG, MAPK1, MAPK8, PTPN11, PURB, RAD51, RARA, RARS1, OPN1LW, RIT1, S100A8, S100A9, SEMG1, SIPA1, AURKA, TCF21, TERC,
TERT, TFR2, TGFB1, TGFBR2, THBD, THPO, THY1, TIE1, TOP2A, TP73, TPMT, TWIST1, UBE2N, UROS, WRN, XRCC1, XRCC2, YWHAE, ZBTB17, PRDM2, CXCR4, AIMP2, GPR68, SLC7A5, GFI1B,
MAD1L1, PPM1D, CNTNAP1, TP63, IRS2, TNFSF10, DLK1, TNFRSF10B, TNFRSF10A, PIAS2, MYOM2, RPL23, GRAP2, SPAG6, HDAC9, PDCD6, TRIB1, CIB2, ATG7, MRPL28, COLEC10, AHSA1, SUB1, MLLT11, GLIPR1,
PSIP1, CHEK2, ANKRD26, KDM6B, PLCB1, ANKRD28, ACSL6, SIRT1, BRD4, SUZ12, AMACR, RNF19A, POLDIP2, FBXL5, SLC17A5, FOXP1, HPGDS, TRIB2, HIPK2, SETD2, DROSHA, NXT1, RRM2B, SBDS, SLC25A37,
WT1-AS, ZMYND10, GDE1, TRIM33, ACSL5, NSD3, MARCHF1, ATF7IP, AP5M1, PAG1, PCBP4, SALL4, HAMP, ATG3, BRCC3, ZMAT4, CTC1, CXXC4, ARHGAP24, CHST9, SOX7, MAML2, HAVCR2, G6PC3, TSHZ2,
ERFE, CTAG1A, MDS2, FRYL, COL6A4P1, HOXB-AS3, MIRLET7A3, MIR10A, MIR10B, MIR125A, MIR126, MIR144, MIR146A, MIR150, MIR196B, MIR378A, TIFAB, LEF1-AS1, SFTPA1, RGPD2, TEC, ALL1, COMMD3-BMI1, RN7SL263P, H3P9

UMLS: C2347761
